microRNA set: bile-salt sulfotransferase activity (GO:0047704)
Species: Homo sapiens
Database: miEAA, GO Annotations indirect mature

microRNAs (2):
- hsa-miR-24-3p
- hsa-miR-335-5p
